# killer toxin resistance: increased

Organism: Nakaseomyces glabratus CBS 138
Source: Candida Genome Database phenotype annotations

The level of resistance to killer toxin, which is encoded on double-stranded RNA viruses carried by some yeast strains.

Genes whose perturbation gives this phenotype (1):
- KRE9 (Kre9p): null, haploid, classical genetics, glucose or galactose as carbon source, K1 killer toxin PMID:9748432
